GO term: segment specification
Species: Macaca mulatta
Database: Gene Ontology annotations
Description: The process in which segments assume individual identities; exemplified in insects by the actions of the products of the homeotic genes.
Identifier: GO:0007379
Parent terms: is a pattern specification process; part of segmentation
Child terms with annotated genes: somite specification (1); specification of nephron tubule identity (5)
Aspect: biological process
Evidence codes: IEA electronic annotation

Genes annotated directly (1):
- TIGD5 (tigger transposable element derived 5): involved in, IEA

Further genes annotated to more specific terms (6):
COBL, HES5, IRX1, IRX2, IRX3, OSR1
